Structure: Z4.aapaa
Species: Caenorhabditis elegans
Database: WormBase anatomy annotations
Description: post-embryonic cell of pedigree Z4.aapaa
Identifier: WBbt:0007735
Parent terms: is a post-embryonic cell

Genes expressed here (1):
- lin-12 (lin-12/Notch intracellular domain): WBPaper00002277
